GO term: exit from mitosis
Species: Sus scrofa
Database: Gene Ontology annotations
Description: The cell cycle transition where a cell leaves M phase and enters a new G1 phase. M phase is the part of the mitotic cell cycle during which mitosis and cytokinesis take place.
Identifier: GO:0010458
Synonyms: exit from mitotic division; mitotic exit
Parent terms: is a mitotic cell cycle phase transition; part of mitotic nuclear division
Aspect: biological process
Evidence codes: IEA electronic annotation; ISS sequence or structural similarity

Genes annotated directly (1):
- SPAST (spastin): involved in, IEA; ISS

Genes annotated directly: involved in, IEA (5):
- UBE2C (ubiquitin conjugating enzyme E2 C)
- CHMP2A (charged multivesicular body protein 2A)
- CTDP1 (CTD phosphatase subunit 1)
- UBE2S (ubiquitin conjugating enzyme E2 S)
- EPS8 (EGFR pathway substrate 8, signaling adaptor)
